Organism: Drosophila melanogaster
Source: Gene Ontology annotations
Aspect: biological process
Evidence codes: IEA electronic annotation; IMP mutant phenotype; TAS traceable author statement

Genes annotated directly (5):
- insc (inscuteable): involved in, IMP PMID:9267024
- Mer (Merlin): involved in, IEA
- Moe (Moesin): involved in, IEA
- spn-E (spindle E): involved in, TAS PMID:9988212
- stau (staufen): involved in, IMP PMID:9267024

Further genes annotated to more specific terms (127):
alphaTub67C, Arc1, asun, aub, bic, BicD, btz, capu, Cbp20, Cbp80, CG12782, CG1421, CG14712, CG18259, CG43711, CG6961, CG7483, CG7907, CG8149, CG9915, Chc, chic, CkIIalpha, CkIIbeta, csul,
cup, D, Dbp80, DCP1, DCP2, DCTN1-p150, DCTN2-p50, Dhc64C, Dlic, dsx-c73A, e(y)2, e(y)2b, egl, exu, Fmr1, fs(1)K10, Ge-1, Gle1, glo, Grip128, Grip75, Hel25E, Hpr1, Hrb27C, Hsp83,
jvl, Khc, Lis-1, lost, lsn, mael, mago, mbo, Mgtor, mRpL18, msps, mus301, ncd, Ntf-2, Ntf-2r, Nup107, Nup133, Nup153, Nup154, Nup160, Nup188, Nup214, Nup358, Nup62, Nup75,
Nup93-1, Nup93-2, Nup98-96, nxf2, Nxf3, Nxt1, okr, orb, osk, par-1, Pat1, PCID2, Phax, Rab6, Rae1, Ran, Ran-like, Ranbp21, Rbsn-5, Ref1, Ref2, rump, sbr, Sem1, SF2,
Sgf11, Slbp, SmD3, smg, Snup, spir, spn-A, spn-B, spn-D, sqd, Sry-delta, swa, tex, tho2, thoc5, thoc6, thoc7, Tm1, Tom20, tomboy20, tsu, tud, vas, Vps25, Vps36,
wisp, xmas

GO term: RNA localization
A process in which RNA is transported to, or maintained in, a specific location.
Identifier: GO:0006403
Synonyms: establishment and maintenance of RNA localization; RNA localisation
Parent terms: is a macromolecule localization
Child terms with annotated genes: germ plasm RNA localization (35); intracellular mRNA localization (62); mitochondrial RNA localization (1); establishment of RNA localization (75); maintenance of RNA location (3)
